Organism: Canis lupus familiaris
Source: Gene Ontology annotations
Aspect: molecular function
Evidence codes: IEA electronic annotation

Genes annotated directly (1):
- CYP4B1 (cytochrome P450 family 4 subfamily B member 1): enables, IEA

GO term: medium-chain fatty acid omega-hydroxylase activity
Catalysis of the reaction: an omega-methyl-medium-chain fatty acid + O2 + reduced [NADPH--hemoprotein reductase] = an omega-hydroxy-medium-chain fatty acid + H+ + H2O + oxidized [NADPH--hemoprotein reductase]. A medium-chain fatty acid has an aliphatic tail containing 6 to 12 carbons.
Identifier: GO:0140981
Parent terms: is a fatty acid omega-hydroxylase activity
